# Homeodomain

Organism: Caenorhabditis elegans
Source: WormEnrichr library Pfam Domains 2019
Set type: genes whose proteins contain a domain or belong to a family

Genes (47):
lin-11, lin-39, ceh-8, vab-7, ceh-14, unc-39, ceh-38, ceh-9, mab-5, ceh-5, zag-1, ceh-19, ceh-40, ceh-31, ceh-20, vab-15, ceh-22, ceh-21, ttx-3, mec-3, ceh-39, ceh-33, ceh-2, unc-86, ceh-23,
dsc-1, ceh-37, unc-4, ceh-12, egl-5, ceh-43, ceh-34, ceh-7, ceh-62, ceh-1, unc-30, ceh-24, ceh-16, ceh-30, ceh-32, ceh-10, ceh-44, pal-1, ceh-36, ceh-18, ceh-6, ceh-13
